atrioventricular canal morphogenesis (GO:1905222)
Mus musculus, miEAA, GO Annotations indirect mature

microRNAs (21):
mmu-miR-129-5p, mmu-miR-137-3p, mmu-miR-149-5p, mmu-miR-153-3p, mmu-miR-17-5p, mmu-miR-1897-5p, mmu-miR-20a-5p, mmu-miR-24-3p, mmu-miR-26a-5p, mmu-miR-27a-3p, mmu-miR-301b-3p, mmu-miR-362-5p, mmu-miR-363-3p, mmu-miR-378b, mmu-miR-466l-3p, mmu-miR-501-5p, mmu-miR-541-5p, mmu-miR-686, mmu-miR-687, mmu-miR-9-5p, mmu-miR-92a-3p
